Organism: Mus musculus
Source: Mouse Genome Informatics, Mammalian Phenotype annotations of single-gene genotypes

Genes whose perturbation gives this phenotype (3):
- Agt (angiotensinogen): Agt<tm1Afu>/Agt<tm1Afu> PMID:9507198
- Cyp11b1 (cytochrome P450, family 11, subfamily b, polypeptide 1): Cyp11b1<tm1Chjk>/Cyp11b1<tm1Chjk> PMID:19029289
- Ace (angiotensin I converting enzyme): Ace<tm1Keb>/Ace<tm1Keb> PMID:8642790

Phenotype: decreased urine aldosterone level
a reduced amount of aldosterone in the urine compared to the normal state
Identifier: MP:0011541
Synonyms: reduced urine aldosterone level
Parent terms: is a abnormal urine aldosterone level; is a decreased urine hormone level
